chr18 39676719 39676779
Homo sapiens, miEAA, miRBase Cluster precursor

microRNAs (2):
- hsa-mir-5583-1
- hsa-mir-5583-2
